Organism: Homo sapiens
Source: miEAA, GO Annotations mature

microRNAs (5):
- hsa-miR-185-5p
- hsa-miR-30c-5p
- hsa-miR-33a-5p
- hsa-miR-342-5p
- hsa-miR-548p

microRNA set: negative regulation of fatty acid biosynthetic process (GO:0045717)
